Organism: Saccharomyces cerevisiae S288C
Source: Gene Ontology annotations
Aspect: molecular function
Evidence codes: IBA biological aspect of ancestor; IEA electronic annotation

Genes annotated directly (1):
- LIP2: enables, IEA; IBA

GO term: lipoyl(octanoyl) transferase activity
Catalysis of the reaction: L-lysyl-[protein] + octanoyl-[ACP] = H+ + holo-[ACP] + N6-octanoyl-L-lysyl-[protein].
Identifier: GO:0033819
Synonyms: lipoate/octanoate transferase activity; lipoyl (octanoyl)-acyl carrier protein:protein transferase activity; lipoyl (octanoyl)-acyl-carrier-protein-protein N-lipoyltransferase activity; octanoyl-acyl carrier protein-protein N-octanoyltransferase activity; octanoyl-acyl-carrier-protein-protein N-octanoyltransferase activity; octanoyl-acyl-carrier-protein:protein N-octanoyltransferase activity
Parent terms: is a acyltransferase activity, transferring groups other than amino-acyl groups; is a catalytic activity, acting on a protein
